Compound: TYRA-200
Species: Homo sapiens
Database: Probes & Drugs

Targets (4):
- FGFR1 (fibroblast growth factor receptor 1): inhibitor; biochemical pActivity 8.5
- FGFR2 (fibroblast growth factor receptor 2): inhibitor; biochemical pActivity 8.5
- FGFR3 (fibroblast growth factor receptor 3): inhibitor; biochemical pActivity 8.5
- FGFR4 (fibroblast growth factor receptor 4): inhibitor; biochemical pActivity 8.5
